# gga-miR-12258-3p

Organism: Gallus gallus
Source: miRDB v6.0
Method: targets predicted by MirTarget, scored from 50 to 100; a score above 80 is most likely real

Predicted targets, score 80 to 90 (79):
AAR2, ABI2, AK5, ALS2L, ANGPTL7, ARHGEF6, ATP12A, ATP2B4, BCL2L1, CAMK1D, CFAP45, CHPT1, CIMIP2A, CLIP1, CORO2B, CREB3L1, CTC1, CYSLTR2, EDEM3, ELFN1, FBXL14, FLNB, FNDC3A, FOXK1, FRMPD2,
FRS3, GRM2, GTF2H3, HOXC12, KBTBD13, KCNJ4, KIRREL1, LAMTOR1, LDB1, LDB2, LHPP, LINGO1, LOC771422, LZTS3, MAML3, MAP1S, MAP4, MDGA1, METTL4, MMP2, MYL9, NAV2, NSDHL, ONECUT3, PACSIN1,
PDAP1, PHF19, PLEKHB2, PPA2, PTPA, SDK1, SEC22C, SEH1L, SENP8, SF3B4, SGO1, SLC43A2, SLC8A3, SMAGP, SREK1, ST3GAL5, SULF2, SYT2, TMEM132E, TMEM165, TNR, TRIM105, TRMT61A, UCKL1, VPS26B,
WASF2, WDSUB1, WNT5B, ZFAND3

Predicted targets, score 90 to 100 (31):
BRK1, CCDC149, CDS2, CLCN7, CTHRC1, ELFN2, GDPD4, GDPD5, GTPBP1, HMGA1, KCNAB2, KLF13, LSAMP, MDM2, MGST3, MTSS1L, MYH9, NEUROD4, NOL4L, NTRK2, PMM2, RHBDD2, RNF166, RUNX1T1, SOGA1,
SREBF2, TCF7L2, TMEM164, TMPRSS3, UNC5B, ZNF703

Transcript models since retired from RefSeq, score 80 or more (69):
XM_015285133, XM_015288343, XM_015296716, XM_015278663, XM_015287271, XM_015285485, XM_015282776, XM_015272565, XM_015283795, XM_015279752, XM_015294379, XM_004937090, XM_015278743, XM_015289359, XM_015292227, XM_015280204, XM_015279212, XM_015288579, XM_015285890, XM_418493, XM_015299495, XM_015292223, XM_015278828, XM_015285732, XM_015280977,
XM_015288338, XM_015294352, XM_015275611, XM_015275605, XM_015294102, XM_015279208, XM_015292224, XM_015285889, XM_015288555, XM_015282770, XM_015285733, XM_015294105, XM_015288554, XM_015275608, XM_015288556, XM_015287041, XM_015282771, XM_417890, XM_015287040, XM_415769, XM_015287039, XM_015284689, XM_015279211, XM_015277612, XM_004947050,
XM_004936554, XM_015285132, XM_004942662, XM_015284688, XM_015288548, XM_004948063, XM_004947552, XM_015284690, XM_015277437, XM_422312, XM_015294103, XM_015296320, XM_004945170, XM_015300386, XM_004945169, XM_015284687, XM_004939071, XM_015282878, XM_015288333
